# Anal Fissure

Organism: Rattus norvegicus
Source: Rat Genome Database disease ontology annotations
Evidence codes: ISO sequence orthology

A painful linear ulcer at the margin of the anus. It appears as a crack or slit in the mucous membrane of the anus and is very painful and difficult to heal. (Dorland, 27th ed & Stedman, 25th ed)

Genes annotated directly (1):
- Vps13b (vacuolar protein sorting 13 homolog B): ISO from ClinVar

Identifier: DOID:9001505
Synonyms: anal ulcer; anal ulcers; fissure in ano; nontraumatic tear of anus; solitary anal ulcer; ulcer of anus
Parent terms: is a anus disease
